Organism: Mus musculus
Source: miEAA, KEGG mature

microRNAs (68):
- mmu-miR-10a-5p
- mmu-miR-10b-5p
- mmu-miR-1195
- mmu-miR-1199-5p
- mmu-miR-122-5p
- mmu-miR-1224-5p
- mmu-miR-1251-5p
- mmu-miR-127-3p
- mmu-miR-129-1-3p
- mmu-miR-129-2-3p
- mmu-miR-129-5p
- mmu-miR-155-5p
- mmu-miR-181b-5p
- mmu-miR-1896
- mmu-miR-1903
- mmu-miR-1969
- mmu-miR-1b-5p
- mmu-miR-2136
- mmu-miR-223-3p
- mmu-miR-297b-3p
- mmu-miR-298-5p
- mmu-miR-299a-3p
- mmu-miR-3062-5p
- mmu-miR-3064-3p
- mmu-miR-3071-5p
- mmu-miR-3072-3p
- mmu-miR-3073a-5p
- mmu-miR-3075-5p
- mmu-miR-3082-5p
- mmu-miR-3089-5p
- mmu-miR-30e-5p
- mmu-miR-3109-3p
- mmu-miR-324-3p
- mmu-miR-329-3p
- mmu-miR-335-3p
- mmu-miR-339-5p
- mmu-miR-3473c
- mmu-miR-362-3p
- mmu-miR-384-3p
- mmu-miR-450b-5p
- mmu-miR-466a-3p
- mmu-miR-466b-3p
- mmu-miR-466c-3p
- mmu-miR-466d-3p
- mmu-miR-466e-3p
- mmu-miR-466f-3p
- mmu-miR-466i-3p
- mmu-miR-466m-3p
- mmu-miR-466o-3p
- mmu-miR-466p-3p
- mmu-miR-467f
- mmu-miR-467g
- mmu-miR-470-5p
- mmu-miR-5101
- mmu-miR-5119
- mmu-miR-5135
- mmu-miR-541-5p
- mmu-miR-582-3p
- mmu-miR-665-3p
- mmu-miR-669f-3p
- mmu-miR-686
- mmu-miR-706
- mmu-miR-709
- mmu-miR-712-5p
- mmu-miR-717
- mmu-miR-7b-5p
- mmu-miR-804
- mmu-miR-876-5p

microRNA set: Starch and sucrose metabolism
